Organism: Danio rerio
Source: FishEnrichr library GO Biological Process GeneRIF
Set type: genes linked to the term through PubMed papers that mention both

Genes (17):
- apela (apelin receptor early endogenous ligand)
- cdc42 (cell division cycle 42)
- churc1 (churchill domain containing 1)
- cxcr4a (C-X-C motif chemokine receptor 4a)
- fbln1 (fibulin 1)
- fgf24 (fibroblast growth factor 24)
- fgf8a (fibroblast growth factor 8a)
- hmcn2 (hemicentin 2)
- msgn1 (mesogenin 1)
- prex1 (phosphatidylinositol-3,4,5-trisphosphate-dependent Rac exchange factor 1)
- rac1a (Rac family small GTPase 1a)
- rest (RE1-silencing transcription factor)
- tbx1 (T-box transcription factor 1)
- tbx16 (T-box transcription factor 16)
- tbx5a (T-box transcription factor 5a)
- vangl2 (VANGL planar cell polarity protein 2)
- wnt11 (wingless-type MMTV integration site family, member 11)

Gene set: mesodermal cell migration (GO:0008078)
